Organism: Caenorhabditis elegans
Source: WormEnrichr library Anatomic Associations WormBase 2018
Set type: genes associated with an anatomical structure

Genes (14):
- cwn-1 (Protein Wnt-1)
- egl-18 (Putative transcription factor egl-18)
- egl-20 (Protein Wnt)
- elt-6 (Transcription factor elt-6)
- fkh-2 (Forkhead box protein fkh-2)
- fozi-1 (Formin-homology and zinc finger domains protein 1)
- hlh-1 (Myoblast determination protein 1 homolog)
- hlh-8 (Twist-related protein)
- lin-12 (lin-12/Notch intracellular domain)
- pal-1 (Homeobox protein pal-1)
- pes-1 (Forkhead box protein pes-1)
- pha-1 (F-box domain-containing protein;FTH domain-containing protein)
- pha-4 (Defective pharyngeal development protein 4)
- ten-1 (EGF-like domain-containing protein;Teneurin-1;Tox-GHH domain-containing protein)

Gene list: VMR(WBbt:0008266)
